Organism: Homo sapiens
Source: Biocyc, Enrichment Map gene sets

Genes (4):
GK, GK5, GK3, GK2

Pathway: glycerol degradation
Identifier: PWY-4261
